# GOBP_POSITIVE_REGULATION_OF_INOSITOL_PHOSPHATE_BIOSYNTHETIC_PROCESS

Organism: Mus musculus
Source: MSigDB 2026.2.Mm, GO biological process

positive regulation of inositol phosphate biosynthetic process

Members (16):
- Adcyap1r1 (adenylate cyclase activating polypeptide 1 receptor 1)
- Avpr1b (arginine vasopressin receptor 1B)
- Cd244a (CD244 molecule A)
- Gper1 (G protein-coupled estrogen receptor 1)
- Lhcgr (luteinizing hormone/choriogonadotropin receptor)
- Mas1 (MAS1 proto-oncogene, G protein-coupled receptor)
- Myh9 (myosin, heavy polypeptide 9, non-muscle)
- Ntsr1 (neurotensin receptor 1)
- P2ry1 (purinergic receptor P2Y, G-protein coupled 1)
- P2ry6 (pyrimidinergic receptor P2Y, G-protein coupled, 6)
- Plcd1 (phospholipase C, delta 1)
- Pou1f1 (POU domain, class 1, transcription factor 1)
- Ptafr (platelet-activating factor receptor)
- Pth (parathyroid hormone)
- Pth1r (parathyroid hormone 1 receptor)
- Snca (synuclein, alpha)

Exact source: GO:0060732
